Organism: Homo sapiens
Source: CellMarker 2.0
Tissue: Colon
Condition: Colon cancer

Marker genes (4):
- CD44 (CD44 molecule (IN blood group)): experiment (PMID 31849331)
- EPCAM (epithelial cell adhesion molecule): experiment (PMID 31849331)
- LGR5 (leucine rich repeat containing G protein-coupled receptor 5): experiment (PMID 31849331)
- PROM1 (prominin 1): reported as CD133; experiment (PMID 31849331)

Cell type: Cancer stem cell, Colon, Colon cancer
Papers: m 6 A modification-mediated CBX8 induction regulates stemness and chemosensitivity of colon cancer via upregulation of LGR5. Molecular cancer 2019 (PMID 31849331)
